Organism: Aspergillus nidulans FGSC A4
Source: Gene Ontology annotations
Aspect: molecular function
Evidence codes: IBA biological aspect of ancestor; IEA electronic annotation

Genes annotated directly (3):
- ANIA_04341 (uncharacterized protein): contributes to, IBA
- ANIA_03747: contributes to, IBA | enables, IEA
- ANIA_01981: contributes to, IBA | enables, IEA

GO term: Rab geranylgeranyltransferase activity
Catalysis of the reaction: 2 geranylgeranyl diphosphate + protein-cysteine = 2 S-geranylgeranyl-protein + 2 diphosphate. This reaction is the formation of two thioether linkages between the C-1 atom of the geranylgeranyl groups and two cysteine residues within the terminal sequence motifs XXCC, XCXC or CCXX. Known substrates include Ras-related GTPases of a single family and the Rab family.
Identifier: GO:0004663
Synonyms: geranylgeranyl-diphosphate,geranylgeranyl-diphosphate:protein-cysteine geranyltransferase activity; GGTase-II activity; GGTaseII activity; protein geranylgeranyltransferase type II activity; Rab-protein geranylgeranyltransferase activity; RabGGTase activity
Parent terms: is a protein geranylgeranyltransferase activity
